Organism: Sus scrofa
Source: Gene Ontology annotations
Aspect: biological process
Evidence codes: IBA biological aspect of ancestor; IEA electronic annotation; ISS sequence or structural similarity

Genes annotated directly (2):
- PTBP1 (polypyrimidine tract binding protein 1): involved in, IEA; ISS
- PCBP4 (poly(rC) binding protein 4): involved in, IBA

Genes annotated directly: involved in, IEA (8):
- SRSF10 (serine and arginine rich splicing factor 10)
- RNPS1 (RNA binding protein with serine rich domain 1)
- SRSF9 (serine and arginine rich splicing factor 9)
- RBM20 (RNA binding motif protein 20)
- U2AF2 (U2 small nuclear RNA auxiliary factor 2)
- SRSF4 (serine and arginine rich splicing factor 4)
- SRSF7 (serine and arginine rich splicing factor 7)
- SAP18 (Sin3A associated protein 18)

GO term: negative regulation of mRNA splicing, via spliceosome
Any process that stops, prevents or reduces the rate or extent of mRNA splicing via a spliceosomal mechanism.
Identifier: GO:0048025
Synonyms: down regulation of nuclear mRNA splicing, via spliceosome; down-regulation of nuclear mRNA splicing, via spliceosome; downregulation of nuclear mRNA splicing, via spliceosome; negative regulation of nuclear mRNA splicing, via spliceosome
Parent terms: is a negative regulation of RNA splicing; is a regulation of mRNA splicing, via spliceosome; is a negative regulation of mRNA processing
Regulates: negatively regulates mRNA splicing, via spliceosome
